TG(22:0/22:5(7Z,10Z,13Z,16Z,19Z)/18:3(9Z,12Z,15Z))
Homo sapiens, Harmonizome dataset HMDB Metabolites of Enzymes

Link: http://www.hmdb.ca/metabolites/HMDB46949
Set type: metabolite
Association: protein-metabolite associations by manual literature curation
Measurement: association by literature curation

Genes (34):
- LIPC (lipase C, hepatic type)
- CD36 (CD36 molecule (CD36 blood group))
- PNLIP (pancreatic lipase)
- LIPA (lipase A, lysosomal acid type)
- MOGAT3 (monoacylglycerol O-acyltransferase 3)
- APOE (apolipoprotein E)
- LIPG (lipase G, endothelial type)
- CPT1A (carnitine palmitoyltransferase 1A)
- CES1 (carboxylesterase 1)
- MOGAT1 (monoacylglycerol O-acyltransferase 1)
- MGLL (monoglyceride lipase)
- CEL (carboxyl ester lipase)
- APOA5 (apolipoprotein A5)
- LIPE (lipase E, hormone sensitive type)
- CETP (cholesteryl ester transfer protein)
- DGAT1 (diacylglycerol O-acyltransferase 1)
- MTTP (microsomal triglyceride transfer protein)
- PLB1 (phospholipase B1)
- PNPLA3 (patatin like domain 3, 1-acylglycerol-3-phosphate O-acyltransferase)
- APOB (apolipoprotein B)
- DGAT2 (diacylglycerol O-acyltransferase 2)
- P4HB (prolyl 4-hydroxylase subunit beta)
- PNPLA4 (patatin like domain 4, phospholipase and triacylglycerol lipase)
- MOGAT2 (monoacylglycerol O-acyltransferase 2)
- APOA4 (apolipoprotein A4)
- APOA1 (apolipoprotein A1)
- LIPF (lipase F, gastric type)
- CPT2 (carnitine palmitoyltransferase 2)
- PNLIPRP2 (pancreatic lipase related protein 2 (gene/pseudogene))
- SLC27A1 (solute carrier family 27 member 1)
- CPT1B (carnitine palmitoyltransferase 1B)
- APOC3 (apolipoprotein C3)
- PNLIPRP1 (pancreatic lipase related protein 1)
- LPL (lipoprotein lipase)
